# Netherton syndrome

Organism: Mus musculus
Source: Alliance of Genome Resources disease annotations
Evidence codes: IEA electronic annotation; TAS traceable author statement

A skin disease that is characterized by chronic skin inflammation, trichorrhexis invaginata, atopic dermatitis and has material basis in mutations in the SPINK5 gene resulting in reduced capacity to inhibit serine proteases expressed in the skin.

Associated genes (3):
- Klk5 (kallikrein related-peptidase 5): implicated via orthology, IEA based on KLK5 (Hsa)
- Gba1 (glucosylceramidase beta 1): marker via orthology, IEA based on GBA1 (Hsa)
- Spink5 (serine peptidase inhibitor, Kazal type 5): implicated, TAS (Spink5<m1Btlr>); TAS (Spink5<tm2.1Hov>) PMID:38316920; TAS (Spink5<tm1Drh>) PMID:15590704; 3 more | implicated via orthology, IEA based on SPINK5 (Hsa)

Identifier: DOID:0050474
Synonyms: Comel-Netherton syndrome; ichthyosiform erythroderma with hypotrichosis and hyper-IgE; ICHTHYOSIS LINEARIS CIRCUMFLEXA; NETH; Netherton disease; NS
Parent terms: is a autosomal recessive congenital ichthyosis; is a syndrome; is a Multiple Abnormalities
